# PMC2817383__F4

Organism: Homo sapiens
Source: Harmonizome dataset PFOCR Pathway Figure Associations 2023
Set type: pathway

Putative host signaling pathway induced by Y (Pathway Figure Optical Character Recognition, )

Genes (9):
DUSP16 IL33 LIF LPP MIP MYD88 PTGES STAT2 STAT3

Study: PMC2817383
Link: https://pfocr.wikipathways.org/figures/PMC2817383__F4.html
